# Paraflocculus, granular layer

Organism: Mus musculus
Source: Enrichr library Allen Brain Atlas
Set type: genes expressed above or below the brain average in a brain structure
Resource: http://www.brain-map.org/

Up-regulated or higher (301):
Acmsd Adam2 Adgrf2 Ager Aifm3 Alk Alkbh4 Als2 Ambra1 Ankrd42 Ankrd52 Dao Arhgap31 Arhgap33 Arl11 Asb2 Asph Astl Astn2 Bdkrb1 Boc Bola3 Btg1 Btla C11ORF53
C19ORF67 C1ORF21 C1ORF233 C1qtnf7 C8ORF76 C9ORF131 Card6 Casq2 Catsper1 Cbfa2t3 Ccdc33 Ccdc63 CCL3L3 Cd151 Cd300a Cd37 Cdc42ep4 Cdca5 Cdh15 Cdkn1b Ceacam1 Celsr1 Cep295nl Cga Chd7
Cherp Chn2 Chrdl1 Chst4 Cmklr1 Cnksr3 Corin Cpped1 Creb3l4 Csf3 Ctbp2 Ctnna2 CTRB2 Cxcr5 Cyp20a1 CYP2C8 CYP4A22 Ddx31 Dgkd Dgkk Dmrt1 Dnajb13 Dnajc12 Dnm3 Dock5
Dzip3 Elmod2 Erc1 ERVFRD-1 Ets1 Etv4 Fam117a Fap Fbxw8 Fgf6 Fkbp5 Fnbp1 Fosl1 Foxa2 Foxh1 Foxp3 Fsd2 Fundc2 Gabra6 Gabrr1 Gcm1 Gcm2 Gdf10 Gng13 Gpbar1
Gpr142 Gpr149 Gpr33 Gprc5c Grid2 Grik2 Grin2c Grm4 Gstm2 Hbegf Hey1 Heyl Hic1 Hoxc13 Hoxc5 Hoxd8 Htr4 Ibtk Iglon5 Il6 Inpp5b ISY1-RAB43 Itch Izumo1r Kcnk10
Khsrp KIAA0247 Kif13b Kif16b Kiss1r Klk4 Klrb1 Krt40 Krt84 Lcn2 Lgi4 Lgr6 Lhx1 Limd1 Lmx1a Lnx2 Lrrc32 Lrrc52 Ltbp2 Lyar Mageb1 Marchf4 Max Mesp2 Mitd1
Mmp24 Mmp25 Mnat1 Mob3a MORC2 Morc4 Mpp7 Ms4a13 Msh5 Msr1 Mtus1 Mybl2 Myo3b Myod1 Myog Nbr1 Neurod1 Nfatc4 Nfe2 Nhs Nppc Nrtn Olr1 Ooep Or4m1
Or51b6 Otog P2ry13 Pag1 Pcdhga4 Pcdhgb4 Pcp2 Pelp1 Pex10 Phf8 Pigv Pitpnm1 Pitpnm3 Piwil1 Pjvk Pla2g4d Plag1 Podnl1 Pold4 Pomc Pou5f1 Ppp1r15b Ppp1r3a Prkx Prpf4
Prss33 Psen2 Ptchd1 Ptprb Pxk Pycr1 Rasal3 Rbm20 Rgl3 Rhbdd1 Rhbdf1 Rhoj Rprd1b Rsph6a Rtel1 Ryk Scnn1a Sdr9c7 Sec14l2 Selenom Serpinb9 Sertad2 Sh2d1b1 Sh3bp1 Slc12a7
Slc1a6 Slc22a4 Slc25a42 Slc34a2 Slc9a5 Smc1b Snai1 Snrk Sos1 Sos2 Sox14 Sox6 Sp7 Specc1 Spem1 Spry4 Srms Ssh1 Ssh2 St8sia2 St8sia6 Stk10 Stk17b Stk32b Strc
Sucnr1 Svopl Syvn1 T Tacc3 Tas1r1 Tbl1x Tbx10 Tert Tex13a Tkt Tlr8 Tmc7 Tmem109 Tmem145 Tmem154 Tmem174 Tmem234 Tmem245 Tmem91 Tnxb Tor3a Lcp1 Trpc7 Ube2l3
Ubox5 Vgll1 Wfdc5 Wnt3 Wrap53 Xcr1 Xkr8 Zan Zbtb46 Zc3h12a Zcchc4 Zfp219 Zfp28 Zfp36l1 Zfp488 Zfp593 Zfp641 Zfp82 Zfp865 Zhx3 Zic2 Zic4 Zmpste24 ZNF595 ZNF717
Zp3

Down-regulated or lower (300):
Abcd1, Abhd12, Abhd14a, Abhd8, Acta1, Actb, Actr10, Actr1a, Adam15, Agl, Agpat4, Akap11, Akt1, Aldh5a1, Amotl1, Amph, Anapc2, Anapc7, Ankrd10, Ankrd11, Ap1s1, Apbb1, Hap1, Arf5, Arl6ip1,
Atp13a2, Atp5po, Atp6v1b2, Atp6v1h, Begain, Bicd2, Birc6, Blvra, Bmpr2, Bpgm, Brd1, Bsg, Btrc, C12ORF50, Cab39, Cacna2d1, Cacna2d3, Cacnb3, Cadps, Camta1, Canx, Capn7, Cbln2, Ccdc124, Cct5,
Cct7, Cd81, Cdadc1, Cdk9, Cer1, Chd5, Chn1, Chrna2, Chst1, Cib2, Clasp2, Cntnap1, Copg2, Cops6, Copz1, Cox19, Cox4i1, Cpne6, Cpsf2, Creld1, Csmd3, Cstf2, Ctif, Dctn3, Ddhd1,
Dhx9, Disp2, Dmxl2, Dpysl2, Dusp7, Dynlrb1, Eid1, Eif2b5, Eif3d, Eml2, Eps15, Erh, Esd, Evl, Exoc1, FAM127C, Fam171b, Fam50a, Fcho1, Fdps, Fgf12, Fkbp15, Flii, Fstl5, Fto,
Gabarap, Gng7, Gpat4, Grin3a, Gsk3b, Gtpbp4, Hao2, Hdgfl3, Hes7, Hsd17b11, Hsf4, Hsp90aa1, Hspbp1, Hsph1, Ica1l, Ids, Ipo4, Iscu, Jam3, Jun, Keap1, KIAA1715, Kif5a, Kifc2, Klhdc8a,
Klhl36, L1cam, Lamp1, Leprotl1, Lmtk3, LOC728392, Lonp1, Lrrc7, Lta4h, Ly6h, Map2k4, Mapk8ip1, Mapk8ip3, Mapt, Matk, Mb, Mecp2, Med11, Mfn2, Mid2, Mocs2, Mospd3, Pfn2, Mrfap1, Mrto4,
Mtfp1, Mycbp2, Ndufb10, Nfrkb, Nicn1, Nipal3, Nme1, Nol6, Nrsn1, Nsd2, Nsf, Nsfl1c, Ntpcr, Nup98, Ogfod1, Olfm2, Oprl1, Oscp1, P4htm, Paip2, Pam, Pank4, Pcdh11x, Pcdh19, Pcsk1n,
Pfdn5, Phf12, Pim2, Pip4p1, Pja1, Pja2, Pld3, Polb, Polr2m, Polr3b, Prkacb, Prkar1a, Prkar1b, Prmt1, Prpf6, Psma6, Psma7, Psmb1, Psmd1, Psmd4, Psmg1, Ptdss1, Ptp4a3, Ptprn, Pwwp3a,
Rab2a, Rab3c, Rab6a, Rabac1, Ran, Rasa1, Rasgrf2, Rcan2, Rcn2, Resp18, Rgs17, Rhob, Rnf168, Snurf, Rpl15, Rpl23, Rpl27a, Rpl37a, Rpl7a, Rpl8, Rps11, Rps16, Rps20, Rps23, RPS4Y1,
Rps6, Rps8, Rrn3, Rufy2, Sart3, Scg5, Sec61a2, Sez6l2, Sf3b2, Sgcz, Shc3, Shoc2, Sirt2, Skp1, Slc1a4, Slc22a17, Slc24a3, Slc25a11, Slc25a27, Slc2a3, Slc30a9, Slc35b1, Slc35b4, Slc7a4, Slc9a1,
Snapin, Spin1, Srp72, Stip1, Stx16, Stx7, Sub1, Sucla2, Suclg1, Sumo1, Svop, Taf15, Tbc1d14, Tceal6, Tceal9, Tgfb1, Thap4, Tm4sf5, Tmem127, Tmem179, Tmem79, Tmx4, Tpd52l2, Tppp, Tra2b,
Trerf1, Trim2, Tro, Trp53bp1, Trub2, Ttc1, Ttc7, Ttll1, Tubb3, Tubgcp3, Uba3, Ube2o, Uchl1, Uchl3, Ugdh, Unc13a, Usp14, Usp20, Usp49, Vps26c, Wac, Wdr35, Wdr6, Ylpm1, Zcchc12
